# ZNF25 (zinc finger protein 25)

Organism: Homo sapiens
Source: ChEA3 tissue library, skin
Content: genes co-expressed with the factor in samples of this tissue

Co-expressed genes (300):
RP11-684B2.3, RP11-34E5.4, SHMT1P1, HMGN1P4, XX-FW81066F1.2, CTA-253N17.1, AC007677.2, AC005740.4, ISCA2P1, RP11-216N21.1, CDNF, EIF1P2, OR7E158P, PGAM2, RP11-129O7.2, GSTO3P, RP11-404O13.4, NLRP14, RP5-937E21.8, TRIM39-RPP21, RP11-8H2.1, RP11-537H15.4, ATE1OSP, CCSER2, PDE4DIPP1,
CTD-2566J3.2, AC008155.2, AC024082.4, NAPEPLD, GNPDA2, RPL37AP8, ERGIC2, AC009506.2, RP11-478C6.5, DNAAF9, CR769776.3, RPL19P1, RP1-91J24.1, ENOX2, ZDHHC2, SLU7, RP11-815J4.6, ZMYND11, MAP3K2, PNPLA8, KLHL2, RP11-54F2.1, COG5, CATSPER2, DNAJB14,
TXNP2, TRIM2, RP11-144C15.2, RP11-336N8.2, RP11-108M12.2, MINDY3, RP11-88H1.1, SMIM43, RBMX2P5, BOLA2P1, TUBB8P5, NIPSNAP3B, ZBTB41, CD164, LYPLAL1, VPS54, PCGF5, ZNF570, RP11-2G17.1, RNF180, PPP1R12A, PJA2, CDKL2, CDIPTOSP, RP11-1042B17.2,
UBR3, ZDHHC13, SKIC3, TCAIM, CRYBG3, RP11-267N12.2, OR2A42, ULK2, RPL23AP49, ZBED11, KIF3A, DCAF6, EEF1A1P32, FHIP2A, DIXDC1, RP11-553N16.1, PAPOLG, ZHX1, ARL15, KIAA0232, THAP2, ATP7A, DEFB122, RP11-510M2.7, RP11-495P10.9,
USP16, RPA2P3, EEA1, GIN1, DPY19L4, ECM2, UBXN4, ZNF863P, ZNF654, CASP3P1, RUFY2, ALKBH3, ARHGEF6, RAB28, CTC-559E9.13, RP11-159H22.1, RP1-128M12.3, TAS2R20, HIPK3, TMEM256P2, IGIP, OXR1, KCTD18, RP11-232L2.1, PIGK,
RP11-741G21.1, RP11-536C10.12, SOS2, ELF2, OSBPL8, ABCA8, KIDINS220, HOOK3, SECISBP2L, AC079305.5, SLC16A4, RP11-344P13.3, STAM2, GNB4, MTCO3P1, GTF2IP7, CTSO, ITFG1, ACAP2, PHETA2, MICU3, FCHO2, LACC1, UFL1, TMEM59,
POM121L10P, AK3, MCM9, RP11-1148O4.1, RPL12P43, SEL1L, RPL17P11, RP11-100E13.3, ATRX, STS, EPS15, SNRPCP20, CCDC50, ZNF615, COX6B1P4, PRKACB, BTF3P8, THAP5, ACTN4P2, H3P44, POLI, MTCO3P40, FBXL3, UGDH, ZYG11B,
DIPK2A, MED23, BLTP3B, SERINC1, ZNF470, RNFT1P3, ADD3, EPM2AIP1, MALT1, MARK2P4, RPL23AP12, NANOS3, ARMC8, RPL7L1P5, KCTD3, SNX18, RP11-123J14.1, TMEM14A, DEFB109A, GNG12, APPBP2, RP11-478C6.6, IFT88, GCSAML, SCN7A,
RPS3AP33, AZI2, RWDD4, SEC24B, ATP5MGP4, RPS23P9, OR7E66P, TSNAX, COL21A1, COX5BP2, GTF2IRD2B, RPL23AP22, RPS15AP24, ZCWPW2, ITGA4, LNPK, OR5M12P, ITPRIPL2, PUS10, EDNRA, MKLN1, RP11-580P21.1, UNC50, OR7E55P, ZDHHC21,
GLCE, RP11-272G22.3, FRS2, ZBTB20, RNFT1, PYROXD1, BANF1P5, ZNF502, RP11-848G14.2, EIF4A2P2, NACAP2, IRAK3, KIFAP3, HNRNPA1P58, TBX5, BBIP1, AC068134.10, OR4F4, FAIM, TRIQK, ANK2, TMTC3, ZHX2, CRYBA4, TMEM128,
MEF2C, MXRA5Y, CLK4, ADAM10, RP11-560I19.2, PLSCR4, PIK3C3, UQCRBP2, RO60, BORCS7, PTH2, GOLGA8N, SEC23A, AVPR1A, ACBD3, RP11-16L9.1, RP11-731J8.1, LAMP2, RP11-357G3.2, NFIB, ASB7, HSD17B7, AC011043.2, AC011841.1, RP11-318A15.7,
SGCD, HACE1, LYSMD3, HNMT, ZC3H11A, CD302, PRKG2, RPL21P13, CFAP97, RPL7P46, DKK2, DCUN1D1, CMTR2, SPART, CCNB3, MTURN, SLC10A7, XRN1, RP11-615J4.4, TGFBR3, DENND4C, PGGT1B, DENND4A, ARID4A, HCFC2
